microRNA set: phosphoribosylglycinamide formyltransferase activity (GO:0004644)
Species: Mus musculus
Database: miEAA, GO Annotations indirect mature

microRNAs (1):
mmu-miR-362-5p
